# response to glial cell derived neurotrophic factor

Organism: Mus musculus
Source: Gene Ontology annotations
Aspect: biological process
Evidence codes: IDA direct assay

Any process that results in a change in state or activity of a cell or an organism (in terms of movement, secretion, enzyme production, gene expression, etc.) as a result of a glial cell derived neurotrophic factor stimulus.

Genes annotated directly (2):
- Cblc (Cbl proto-oncogene c): acts upstream of or within, IDA PMID:18753381
- Cd2ap (CD2-associated protein): acts upstream of or within, IDA PMID:18753381

Further genes annotated to more specific terms (2):
Rap1gap, Pitx3

Identifier: GO:1990790
Synonyms: response to astrocyte-derived trophic factor; response to ATF; response to GDNF
Parent terms: is a response to growth factor
Child terms with annotated genes: cellular response to glial cell derived neurotrophic factor (2)
